# caveola assembly (GO:0070836)

Organism: Homo sapiens
Source: miEAA, GO Annotations indirect mature

microRNAs (169):
hsa-miR-103a-3p, hsa-miR-106a-5p, hsa-miR-106b-5p, hsa-miR-107, hsa-miR-1238-3p, hsa-miR-124-3p, hsa-miR-1250-3p, hsa-miR-125a-3p, hsa-miR-1261, hsa-miR-1286, hsa-miR-129-5p, hsa-miR-1290, hsa-miR-130b-5p, hsa-miR-1468-3p, hsa-miR-150-5p, hsa-miR-153-5p, hsa-miR-155-5p, hsa-miR-17-5p, hsa-miR-186-3p, hsa-miR-1911-3p, hsa-miR-1915-3p, hsa-miR-192-5p, hsa-miR-193b-3p, hsa-miR-194-5p, hsa-miR-1976,
hsa-miR-199a-3p, hsa-miR-199a-5p, hsa-miR-203a-3p, hsa-miR-203b-3p, hsa-miR-208a-5p, hsa-miR-208b-5p, hsa-miR-20a-5p, hsa-miR-20b-5p, hsa-miR-214-5p, hsa-miR-24-3p, hsa-miR-26b-5p, hsa-miR-3119, hsa-miR-3140-3p, hsa-miR-3149, hsa-miR-3165, hsa-miR-3167, hsa-miR-3187-3p, hsa-miR-3199, hsa-miR-3201, hsa-miR-3202, hsa-miR-338-5p, hsa-miR-34b-5p, hsa-miR-34c-5p, hsa-miR-3609, hsa-miR-365a-5p,
hsa-miR-365b-5p, hsa-miR-3663-5p, hsa-miR-3675-3p, hsa-miR-3681-5p, hsa-miR-3691-5p, hsa-miR-378a-5p, hsa-miR-383-3p, hsa-miR-3934-5p, hsa-miR-3973, hsa-miR-4277, hsa-miR-4279, hsa-miR-4284, hsa-miR-4433b-3p, hsa-miR-4434, hsa-miR-4435, hsa-miR-4463, hsa-miR-4468, hsa-miR-4514, hsa-miR-4516, hsa-miR-4517, hsa-miR-4531, hsa-miR-4533, hsa-miR-4635, hsa-miR-4645-5p, hsa-miR-4673,
hsa-miR-4680-5p, hsa-miR-4684-5p, hsa-miR-4691-5p, hsa-miR-4692, hsa-miR-4701-5p, hsa-miR-4722-3p, hsa-miR-4722-5p, hsa-miR-4726-3p, hsa-miR-4753-3p, hsa-miR-4755-3p, hsa-miR-4768-5p, hsa-miR-4790-3p, hsa-miR-4791, hsa-miR-4796-3p, hsa-miR-4802-3p, hsa-miR-498-5p, hsa-miR-5004-3p, hsa-miR-501-3p, hsa-miR-502-3p, hsa-miR-5193, hsa-miR-519d-3p, hsa-miR-520g-3p, hsa-miR-520h, hsa-miR-526b-3p, hsa-miR-548ae-3p,
hsa-miR-548ah-3p, hsa-miR-548ah-5p, hsa-miR-548aj-3p, hsa-miR-548aj-5p, hsa-miR-548am-3p, hsa-miR-548aq-3p, hsa-miR-548av-3p, hsa-miR-548aw, hsa-miR-548c-3p, hsa-miR-548f-5p, hsa-miR-548g-3p, hsa-miR-548g-5p, hsa-miR-548j-3p, hsa-miR-548s, hsa-miR-548u, hsa-miR-548x-3p, hsa-miR-548x-5p, hsa-miR-552-3p, hsa-miR-556-5p, hsa-miR-5571-5p, hsa-miR-5693, hsa-miR-5703, hsa-miR-584-3p, hsa-miR-588, hsa-miR-6079,
hsa-miR-6124, hsa-miR-6131, hsa-miR-6165, hsa-miR-627-3p, hsa-miR-640, hsa-miR-651-3p, hsa-miR-6514-3p, hsa-miR-660-3p, hsa-miR-670-3p, hsa-miR-6727-3p, hsa-miR-6747-3p, hsa-miR-6749-3p, hsa-miR-6753-5p, hsa-miR-6759-3p, hsa-miR-6764-5p, hsa-miR-6771-3p, hsa-miR-6778-3p, hsa-miR-6790-3p, hsa-miR-6792-3p, hsa-miR-6811-3p, hsa-miR-6817-3p, hsa-miR-6821-3p, hsa-miR-6833-3p, hsa-miR-6840-3p, hsa-miR-6847-3p,
hsa-miR-6849-5p, hsa-miR-6873-3p, hsa-miR-6880-5p, hsa-miR-7-5p, hsa-miR-7110-3p, hsa-miR-7158-3p, hsa-miR-7161-5p, hsa-miR-764, hsa-miR-766-5p, hsa-miR-767-5p, hsa-miR-7850-5p, hsa-miR-7977, hsa-miR-8052, hsa-miR-8070, hsa-miR-8071, hsa-miR-8087, hsa-miR-873-5p, hsa-miR-876-5p, hsa-miR-93-5p
